GO term: nuclear receptor-mediated bile acid signaling pathway
Species: Homo sapiens
Database: Gene Ontology annotations
Description: A nuclear receptor-mediated signaling pathway initiated by a bile acid binding to an intracellular receptor of the nuclear receptor protein family, and ending with regulation of a downstream cellular process, e.g. transcription.
Identifier: GO:0038185
Synonyms: farnesoid X receptor signaling pathway; FXR signaling pathway; intracellular bile acid receptor signaling pathway
Parent terms: is a bile acid signaling pathway; is a nuclear receptor-mediated signaling pathway
Aspect: biological process
Evidence codes: IDA direct assay; IEA electronic annotation; TAS traceable author statement

Genes annotated directly (2):
- NR1H4 (nuclear receptor subfamily 1 group H member 4): involved in, IDA PMID:10334992; IDA PMID:21757002; TAS PMID:23767959; IEA
- VDR (vitamin D receptor): involved in, IDA (has input lithocholic acid) PMID:12016314
